GO term: negative regulation of sodium ion transport
Species: Xenopus laevis
Database: Gene Ontology annotations
Description: Any process that decreases the frequency, rate or extent of the directed movement of sodium ions (Na+) into, out of or within a cell, or between cells, by means of some agent such as a transporter or pore.
Identifier: GO:0010766
Parent terms: is a regulation of sodium ion transport; is a negative regulation of monoatomic ion transport
Regulates: negatively regulates sodium ion transport
Aspect: biological process
Evidence codes: IEA electronic annotation

Genes annotated directly (2):
- nedd4l.L (NEDD4 like E3 ubiquitin protein ligase L homeolog): acts upstream of or within, IEA
- nedd4l.S (NEDD4 like E3 ubiquitin protein ligase S homeolog): acts upstream of or within, IEA
